Arterial fibromuscular dysplasia
Homo sapiens, Human Phenotype Ontology gene annotations

An arterial lesion that is characterized by either intimal fibroplasia, with neointimal lesions of cells and matrix deposition, or medial fibroplasia, in which there is loss of smooth muscle cells and increased deposition of collagen and proteoglycans in the medial layer.

Identifier: HP:0005313
Parent terms: is a Abnormal systemic arterial morphology

Genes with this phenotype in their diseases (2):
- COL5A1 (collagen type V alpha 1 chain): Multifocal Fibromuscular Dysplasia (OMIM:619329, 4/4)
- THSD1 (thrombospondin type 1 domain containing 1): aneurysm, intracranial berry, 12 (OMIM:618734, 2/17)
